Organism: Homo sapiens
Source: MSigDB 2026.2.Hs, KEGG MEDICUS pathways

Members (30):
- CDH5 (cadherin 5)
- TCF7 (transcription factor 7)
- CDH11 (cadherin 11)
- CDH19 (cadherin 19)
- CDH8 (cadherin 8)
- CDH12 (cadherin 12)
- CDH7 (cadherin 7)
- EP300 (EP300 lysine acetyltransferase)
- CDH1 (cadherin 1)
- CDH9 (cadherin 9)
- CDH22 (cadherin 22)
- CTNNB1 (catenin beta 1)
- CDH3 (cadherin 3)
- CDH18 (cadherin 18)
- CDH17 (cadherin 17)
- CDH2 (cadherin 2)
- CDH24 (cadherin 24)
- CDH4 (cadherin 4)
- CDH10 (cadherin 10)
- CDH13 (cadherin 13)
- CDH15 (cadherin 15)
- CDH26 (cadherin 26)
- CDH6 (cadherin 6)
- LEF1 (lymphoid enhancer binding factor 1)
- CREBBP (CREB binding lysine acetyltransferase)
- CDH23 (cadherin related 23)
- TCF7L2 (transcription factor 7 like 2)
- CDH20 (cadherin 20)
- TCF7L1 (transcription factor 7 like 1)
- CDH16 (cadherin 16)

Gene set: KEGG_MEDICUS_REFERENCE_CLASICAL_CADHERIN_TO_WNT_SIGNALING_PATHWAY
Pathway Definition from KEGG: CDH == CDH // CTNNB -> (TCF/LEF+CBP). Clasical cadherin to Wnt signaling pathway. Pathway ID: N02001. Pathway type: Reference. Pathway class: nt06549 Cadherin signaling.
Exact source: N02001
